Organism: Homo sapiens
Source: Harmonizome dataset Pathway Commons Protein-Protein Interactions
Set type: interacting protein
Association: protein-protein associations from low-throughput or high-throughput protein-protein interaction data
Measurement: association by data aggregation

Genes (2):
- UBC (ubiquitin C)
- UBE3A (ubiquitin protein ligase E3A)

Set: MAGEA8
melanoma antigen family A8. This gene is a member of the MAGEA gene family. The members of this family encode proteins with 50 to 80% sequence identity to each other. The promoters and first exons of the MAGEA genes show considerable variability, suggesting that the existence of this gene family enables the same function to be expressed under different transcriptional controls. The MAGEA genes are clustered at chromosomal location Xq28. They have been implicated in some hereditary disorders, such as dyskeratosis congenita. Multiple alternatively spliced variants, encoding the same protein, have been identified. [provided by RefSeq, Oct 2009] (NCBI Entrez Gene Database, 4107)
Link: http://www.ncbi.nlm.nih.gov/gene/4107
